junctional epidermolysis bullosa
Caenorhabditis elegans, Alliance of Genome Resources disease annotations

An epidermolysis bullosa that is characterized by recurrent blistering located in the lamina lucida of the basement membrane secondary to minor trauma, which can cause limited wounds, dehydration, electrolyte abnormalities, severe infection, among other issues, and has material basis in mutation in genes related to laminin 332, which strengthens the skin.

Identifier: DOID:3209
Synonyms: congenital junctional epidermolysis bullosa; epidermolysis bullosa junctionalis; epidermolysis bullosa progressiva; Herlitz's disease; Herlitz disease
Parent terms: is a epidermolysis bullosa
Child terms with annotated genes: junctional epidermolysis bullosa with pyloric atresia (1); junctional epidermolysis bullosa Herlitz type (2); junctional epidermolysis bullosa non-Herlitz type (2)
Evidence codes: IEA electronic annotation

Associated genes (3):
- epi-1 (Laminin-like protein epi-1): implicated via orthology, IEA based on LAMA3 (Hsa), Lama3 (Mmu)
- lam-2 (Laminin-like protein lam-2): implicated via orthology, IEA based on LAMC2 (Hsa)
- ina-1 (Integrin alpha ina-1): implicated via orthology, IEA based on ITGA3 (Hsa), ITGA6 (Hsa)
